Organism: Schizosaccharomyces pombe
Source: Gene Ontology annotations
Aspect: biological process
Evidence codes: IBA biological aspect of ancestor; ISO sequence orthology

Genes annotated directly (1):
- meu17 (glucan-alpha-1,4-glucosidase): involved in, ISO; IBA

Further genes annotated to more specific terms (6):
- atg1801 (WD repeat-containing protein Atg1801)
- atg3 (autophagy-associated protein Atg3)
- atg1803 (WD repeat-containing protein Atg1803)
- atg2 (autophagy-associated protein Atg2)
- atg1802 (phosphatidylinositol-3,5-bisphosphate binding protein Atg1802)
- atg12 (autophagy-associated ubiquitin-like modifier Atg12)

GO term: glycogen catabolic process
The chemical reactions and pathways resulting in the breakdown of glycogen, a polydisperse, highly branched glucan composed of chains of D-glucose residues.
Identifier: GO:0005980
Synonyms: glycogen breakdown; glycogen catabolism; glycogen degradation; glycogenolysis
Parent terms: is a glycogen metabolic process; is a glucan catabolic process
Child terms with annotated genes: glycophagy (6)
